Organism: Xenopus laevis
Source: Alliance of Genome Resources disease annotations
Evidence codes: IEA electronic annotation

Associated genes (2):
- srrm2.L (serine/arginine repetitive matrix 2 L homeolog): implicated via orthology, IEA based on SRRM2 (Hsa)
- srrm2.S (serine/arginine repetitive matrix 2 S homeolog): implicated via orthology, IEA based on SRRM2 (Hsa)

Disease: autosomal dominant intellectual developmental disorder 72
An autosomal dominant intellectual developmental disorder characterized by developmental delay, predominant speech delay, autistic or attention-deficit/hyperactivity disorder features, overfriendliness, generalized hypotonia, overweight/obesity, and dysmorphic features that has material basis in heterozygous mutation in the SRRM2 gene on chromosome 16p13.
Identifier: DOID:0061045
Synonyms: intellectual developmental disorder, autosomal dominant 72; MRD72
Parent terms: is a autosomal dominant intellectual developmental disorder
